Organism: Homo sapiens
Source: Harmonizome dataset GeneRIF Biological Term Annotations
Set type: biological term
Association: gene-biological term associations from literature-supported statements describing functions of genes
Measurement: association by literature curation

Genes (42):
ALDOA APOA1 APOE CA1 CA10 CA12 CA13 CA2 CA3 CA4 CA5A CA6 CA7 CA9 EPAS1 EZR HIF1A HSPA5 IL6 KDM4B LTF MAPK14 MB MKI67 NCCRP1
PGK1 PPARA PPIA PTGS2 SIRT3 SLC26A3 SLC2A1 SLC4A1 SLC4A2 SLC4A4 SLC9A1 SOD1 SOST SP1 SRC TP53 VHL

Gene set: anhydrase
